# adrenergic receptor signaling pathway

Organism: Drosophila melanogaster
Source: Gene Ontology annotations
Aspect: biological process
Evidence codes: IEA electronic annotation

A G protein-coupled receptor signaling pathway initiated by a ligand binding to an adrenergic receptor on the surface of a target cell, and ending with the regulation of a downstream cellular process.

Genes annotated directly (1):
- Octbeta1R (Octopamine beta1 receptor): involved in, IEA

Further genes annotated to more specific terms (9):
Oct-TyrR, Dop1R2, Octbeta3R, TyrRII, Octalpha2R, Octbeta2R, CG12290, DopEcR, TyrR

Identifier: GO:0071875
Synonyms: adrenergic receptor signalling pathway; adrenoceptor signaling pathway
Parent terms: is a G protein-coupled receptor signaling pathway
Child terms with annotated genes: adenylate cyclase-activating adrenergic receptor signaling pathway (8); adenylate cyclase-inhibiting adrenergic receptor signaling pathway (2)
